Organism: Drosophila melanogaster
Source: FlyEnrichr library GO Biological Process GeneRIF Predicted zscore
Set type: genes predicted for the term from their co-expression with genes already linked to it

Genes (76):
18w, Acsl, Ance, beta-Spec, betaTub97EF, bowl, ci, crb, Dad, dally, speck, dpp, drpr, dve, ed, exex, Fmo-2, fng, fz2, Gal, Galphaf, GATAe, GEFmeso, Gli, gukh,
Idgf4, Idh, if, Inx2, Inx3, jar, Kank, Lapsyn, Lerp, Lpin, LpR1, ltl, Mdr49, mesh, Mfe2, modSP, mthl10, Myo61F, Ncc69, NetA, Nha1, Nha2, ninaD, noc, nub,
numb, odd, ogre, Pdxk, pHCl-2, PKD, pyd, Rift, rols, sas, scb, shf, shg, SLC22A, smp-30, sog, tkv, Treh, Trpml, tsl, uif, vari, wdp, whd, wit,
wnd

Set: ATP transport (GO:0015867)
